lipid metabolic process
Homo sapiens, Gene Ontology annotations

The chemical reactions and pathways involving lipids, compounds soluble in an organic solvent but not, or sparingly, in an aqueous solvent. Includes fatty acids; neutral fats, other fatty-acid esters, and soaps; long-chain (fatty) alcohols and waxes; sphingoids and other long-chain bases; glycolipids, phospholipids and sphingolipids; and carotenes, polyprenols, sterols, terpenes and other isoprenoids.

Identifier: GO:0006629
Synonyms: lipid metabolism
Parent terms: is a primary metabolic process
Child terms with annotated genes: fatty acid metabolic process (285); neutral lipid metabolic process (91); phospholipid metabolic process (361); sphingolipid metabolic process (152); isoprenoid metabolic process (120); steroid metabolic process (203); lipid biosynthetic process (546); lipid catabolic process (270); lipid modification (150); ether lipid metabolic process (22); glycerolipid metabolic process (350); fatty acid derivative metabolic process (84); liposaccharide metabolic process (112)
Aspect: biological process
Further genes annotated only to more specific terms: 872
Evidence codes: IBA biological aspect of ancestor; IC inferred by curator; IDA direct assay; IEA electronic annotation; IMP mutant phenotype; ISS sequence or structural similarity; NAS non-traceable author statement; TAS traceable author statement

Genes annotated directly (90):
- HMGCS1 (3-hydroxy-3-methylglutaryl-CoA synthase 1): involved in, NAS PMID:7913309
- ACAT2 (acetyl-CoA acetyltransferase 2): involved in, IC PMID:7911016
- CEL (carboxyl ester lipase): involved in, NAS PMID:1676983; NAS PMID:8639615
- APOC1 (apolipoprotein C1): involved in, TAS PMID:2897845
- FABP6 (fatty acid binding protein 6): involved in, NAS PMID:9250612
- MTTP (microsomal triglyceride transfer protein): involved in, TAS PMID:1439810
- PITPNB (phosphatidylinositol transfer protein beta): involved in, NAS PMID:8541325
- APOL4 (apolipoprotein L4): involved in, NAS PMID:11944986
- ATP5F1A (ATP synthase F1 subunit alpha): involved in, ISS
- FABP5 (fatty acid binding protein 5): involved in, TAS PMID:8092987
- ALOX15 (arachidonate 15-lipoxygenase): involved in, IDA PMID:23242647; IDA PMID:25293588
- LIPG (lipase G, endothelial type): involved in, TAS PMID:10192396; TAS PMID:10318835; IEA
- MGST3 (microsomal glutathione S-transferase 3): involved in, IDA (has input 5-HPETE) PMID:9278457
- APOBEC1 (apolipoprotein B mRNA editing enzyme catalytic subunit 1): involved in, TAS PMID:8078915
- CEPT1 (choline/ethanolamine phosphotransferase 1): involved in, TAS PMID:10191259
- LIPT1 (lipoyltransferase 1): involved in, TAS PMID:10103005
- B4GALT4 (beta-1,4-galactosyltransferase 4): involved in, TAS PMID:9792633
- LPA (lipoprotein(a)): involved in, NAS PMID:8047165
- BTN2A1 (butyrophilin subfamily 2 member A1): involved in, TAS PMID:9382921
- ABCA2 (ATP binding cassette subfamily A member 2): involved in, NAS PMID:11178988
- G6PD (glucose-6-phosphate dehydrogenase): involved in, TAS PMID:17361089
- CHKA (choline kinase alpha): involved in, TAS PMID:10363580
- PTGES2 (prostaglandin E synthase 2): involved in, IDA PMID:17585783
- GDE1 (glycerophosphodiester phosphodiesterase 1): involved in, TAS PMID:10760272; IEA
- APOL5 (apolipoprotein L5): involved in, NAS PMID:11374903
- CHPT1 (choline phosphotransferase 1): involved in, TAS PMID:10893425
- SREBF1 (sterol regulatory element binding transcription factor 1): involved in, TAS PMID:8156598
- PLIN1 (perilipin 1): involved in, NAS PMID:9521880; IEA
- LRP8 (LDL receptor related protein 8): involved in, NAS PMID:11152697; TAS PMID:8626535
- MGST2 (microsomal glutathione S-transferase 2): involved in, IDA (has input 5-HPETE) PMID:9278457
- UGT2B7 (UDP glucuronosyltransferase family 2 member B7): involved in, TAS PMID:2159463
- SLC16A11 (solute carrier family 16 member 11): involved in, IDA PMID:24390345
- LRP2 (LDL receptor related protein 2): involved in, TAS PMID:7768901
- TTPA (alpha tocopherol transfer protein): involved in, TAS PMID:7887897
- APOL2 (apolipoprotein L2): involved in, NAS PMID:11374903; NAS PMID:11944986
- CIDEA (cell death inducing DFFA like effector a): involved in, ISS
- ALDH3B1 (aldehyde dehydrogenase 3 family member B1): involved in, TAS PMID:7828891
- ACOX1 (acyl-CoA oxidase 1): involved in, IDA PMID:8117268
- OMA1 (OMA1 zinc metallopeptidase): involved in, ISS; IEA
- PDE3A (phosphodiesterase 3A): involved in, TAS PMID:8921398
- UCP3 (uncoupling protein 3): involved in, TAS PMID:10935638
- APOD (apolipoprotein D): involved in, IDA PMID:19176353; IBA
- LDLR (low density lipoprotein receptor): involved in, TAS PMID:10827173; TAS PMID:6299582; IEA
- TPP1 (tripeptidyl peptidase 1): involved in, TAS PMID:9295267
- STARD3 (StAR related lipid transfer domain containing 3): involved in, TAS PMID:7490069
- APOF (apolipoprotein F): involved in, TAS PMID:8093033
- ALOX12 (arachidonate 12-lipoxygenase, 12S type): involved in, IDA PMID:17493578; IDA PMID:18311922; IDA PMID:22984144
- AGMO (alkylglycerol monooxygenase): involved in, IDA PMID:20643956
- LRP1 (LDL receptor related protein 1): involved in, TAS PMID:21289173
- CH25H (cholesterol 25-hydroxylase): involved in, TAS PMID:9852097
- PAFAH1B2 (platelet activating factor acetylhydrolase 1b catalytic subunit 2): involved in, TAS PMID:9144386
- ABCB4 (ATP binding cassette subfamily B member 4): involved in, TAS PMID:7912658
- MTLN (mitoregulin): involved in, ISS; IEA
- ZNF202 (zinc finger protein 202): involved in, TAS PMID:10748193
- LPIN2 (lipin 2): involved in, ISS
- ACAD8 (acyl-CoA dehydrogenase family member 8): involved in, TAS PMID:10524212; IEA
- TPRA1 (transmembrane protein adipocyte associated 1): involved in, TAS PMID:10342878
- APOC4 (apolipoprotein C4): involved in, TAS PMID:8530039
- RBP3 (retinol binding protein 3): involved in, TAS PMID:2542268
- ENPP6 (ectonucleotide pyrophosphatase/phosphodiesterase 6): involved in, IDA PMID:15788404; IBA
- ACSL4 (acyl-CoA synthetase long chain family member 4): involved in, IDA PMID:9598324
- CLPS (colipase): involved in, NAS PMID:2045105
- GPX5 (glutathione peroxidase 5): involved in, NAS PMID:9639555
- CD36 (CD36 molecule (CD36 blood group)): involved in, NAS PMID:7518447
- C19orf12 (chromosome 19 open reading frame 12): involved in, IMP PMID:38565923
- B4GALT1 (beta-1,4-galactosyltransferase 1): involved in, IMP PMID:34855475
- MGLL (monoglyceride lipase): involved in, TAS PMID:9495531
- OCRL (OCRL inositol polyphosphate-5-phosphatase): involved in, NAS PMID:1321346; TAS PMID:7761412
- PAFAH2 (platelet activating factor acetylhydrolase 2): involved in, TAS PMID:8955149
- HMGCL (3-hydroxy-3-methylglutaryl-CoA lyase): involved in, IDA PMID:8027038
- RDH16 (retinol dehydrogenase 16): involved in, TAS PMID:9677409
- PAFAH1B3 (platelet activating factor acetylhydrolase 1b catalytic subunit 3): involved in, TAS PMID:7669037
- CPNE7 (copine 7): involved in, TAS PMID:10534407
- PNLIP (pancreatic lipase): involved in, IMP PMID:24262094; IEA
- PITPNA (phosphatidylinositol transfer protein alpha): involved in, NAS PMID:8194769
- SREBF2 (sterol regulatory element binding transcription factor 2): involved in, TAS PMID:7903453
- ANGPTL8 (angiopoietin like 8): involved in, ISS; IEA
- PM20D1 (peptidase M20 domain containing 1): involved in, IDA PMID:27374330; IBA; IEA
- ALDH3B2 (aldehyde dehydrogenase 3 family member B2): involved in, TAS PMID:8890755
- PPARD (peroxisome proliferator activated receptor delta): involved in, TAS PMID:1333051; ISS
- HSD17B10 (hydroxysteroid 17-beta dehydrogenase 10): involved in, TAS PMID:9338779
- PLTP (phospholipid transfer protein): involved in, TAS PMID:7654777
- ZNF670 (zinc finger protein 670): acts upstream of or within, IDA PMID:29320745
- CLU (clusterin): involved in, NAS PMID:2387851
- THRSP (thyroid hormone responsive): involved in, TAS PMID:9003802
- HSPG2 (heparan sulfate proteoglycan 2): involved in, TAS (occurs in plasma membrane protein complex) PMID:21289173
- ALOX15B (arachidonate 15-lipoxygenase type B): involved in, TAS PMID:11839751; IDA PMID:17493578; IDA PMID:18311922
- PLA1A (phospholipase A1 member A): involved in, TAS PMID:10196188; IEA
- CPNE1 (copine 1): involved in, TAS PMID:9430674
- CYP3A4 (cytochrome P450 family 3 subfamily A member 4): involved in, TAS PMID:2492107

Genes annotated directly: involved in, IEA; IBA (10):
FADS1, FADS2, FADS2B, FADS3, FADS6, LCAT, LIPJ, PSAP, PSAPL1, SFTPB

Genes annotated directly: involved in, IEA (74):
AACS ACOT1 ACOT2 ACOT4 APOB APOC2 ATF2 BAAT CYP4A11 CYP4A22 CYP8B1 DAGLA DAGLB DEGS1 DEGS2 FA2H GDPD1 GDPD2 GDPD3 GDPD4 GDPD5 GNPAT GPAM GPAT2 GPCPD1
HSD17B1 LIPC LIPH LIPI LPL NR1H2 NR1H3 PCTP PLA2G15 PLA2G6 PLB1 PLCB1 PLCB2 PLCB3 PLCB4 PLCD1 PLCD3 PLCD4 PLCE1 PLCG1 PLCG2 PLCH1 PLCH2 PLCL1 PLCL2
PLCXD1 PLCXD2 PLCXD3 PLCZ1 PNLIPRP1 PNLIPRP2 PNLIPRP3 PNPLA1 PNPLA2 PNPLA3 PNPLA4 PNPLA5 PNPLA6 PNPLA7 PNPLA8 PTGIS RDH8 SCD5 SLC16A1 SRD5A1 SRD5A2 SRD5A3 TECR TECRL

Genes annotated directly: involved in, IBA (13):
ABHD11, ABHD15, AWAT1, AWAT2, DGAT2L6, FAM135A, FAM135B, LEP, LIPF, LIPK, LIPM, LIPN, TMEM43
